Disease: neurofibromatosis 1
Species: Rattus norvegicus
Database: Alliance of Genome Resources disease annotations
Description: A neurofibromatosis characterized by multiple cafe-au-lait macules, skin fold freckling, neurofibromas, optic gliomas, Lisch nodules or choroidal abnormalities in the eye, or a specific bone abnormality that has material basis in the NF1 gene on chromosome 17q11.2. Bone abnormalities include a distinctive osseous lesion such as sphenoid dysplasia, anterolateral bowing of the tibia, or pseudarthrosis of a long bone.
Identifier: DOID:0111253
Synonyms: molluscum fibrosum; neurofibromatoses type I; neurofibromatosis I; neurofibromatosis type 1; neurofibromatosis type I; NF1
Parent terms: is a neurofibromatosis
Child terms with annotated genes: spinal neurofibromatosis (1)
Evidence codes: IEA electronic annotation

Associated genes (3):
- Vegfa (vascular endothelial growth factor A): marker via orthology, IEA based on VEGFA (Hsa)
- Nf1 (neurofibromin 1): implicated via orthology, IEA based on IRA1 (Sce), IRA2 (Sce), NF1 (Hsa), Nf1 (Dme), Nf1 (Mmu)
- Bglap (bone gamma-carboxyglutamate protein): marker via orthology, IEA based on BGLAP (Hsa)
